# ganglionic

Organism: Homo sapiens
Source: Harmonizome dataset GeneRIF Biological Term Annotations
Set type: biological term
Association: gene-biological term associations from literature-supported statements describing functions of genes
Measurement: association by literature curation

Genes (14):
- PHOX2A (paired like homeobox 2A)
- PCDH11X (protocadherin 11 X-linked)
- LAMA5 (laminin subunit alpha 5)
- RET (ret proto-oncogene)
- GAP43 (growth associated protein 43)
- GFRA1 (GDNF family receptor alpha 1)
- SOX6 (SRY-box transcription factor 6)
- ZEB2 (zinc finger E-box binding homeobox 2)
- CHRNA3 (cholinergic receptor nicotinic alpha 3 subunit)
- RAC1 (Rac family small GTPase 1)
- PCDH11Y (protocadherin 11 Y-linked)
- DLX2 (distal-less homeobox 2)
- ARVCF (ARVCF delta catenin family member)
- GJB2 (gap junction protein beta 2)
